# substrate localization to autophagosome

Organism: Mus musculus
Source: Gene Ontology annotations
Aspect: biological process
Evidence codes: IEA electronic annotation; IMP mutant phenotype; ISO sequence orthology; ISS sequence or structural similarity

The localization process by which an autophagic substrate is delivered to a forming autophagosome.

Genes annotated directly (5):
- Stbd1 (starch binding domain 1): involved in, IMP (part of glycophagy) PMID:20810658; IMP PMID:27358407
- Smurf1 (SMAD specific E3 ubiquitin protein ligase 1): involved in, ISO
- Tom1 (target of myb1 trafficking protein): involved in, ISS; IEA; ISO
- Irgq (immunity-related GTPase family, Q): involved in, ISS; IEA; ISO
- Gabarapl1 (GABA type A receptor associated protein like 1): involved in, ISO PMID:21893048

Genes annotated directly: involved in, IEA (4):
- Bnip3 (BCL2/adenovirus E1B interacting protein 3)
- Retreg1 (reticulophagy regulator 1)
- Retreg2 (reticulophagy regulator family member 2)
- Retreg3 (reticulophagy regulator family member 3)

Identifier: GO:0061753
Synonyms: substrate sequestration to autophagosome; substrate sequestration to phagophore
Parent terms: is a establishment of localization in cell; part of autophagosome assembly
